microRNA set: GGUUGAC
Species: Mus musculus
Database: miEAA, miRBase Seed family mature

microRNAs (2):
- mmu-miR-1197-5p
- mmu-miR-758-5p
